Organism: Homo sapiens
Source: Rat Genome Database disease ontology annotations
Evidence codes: IAGP association of genotype and phenotype

Genes annotated directly (1):
- KIAA0753 (KIAA0753): IAGP from OMIM; IAGP from ClinVar PMID:25741868

Disease: Orofaciodigital Syndrome XV
Identifier: DOID:9005357
Synonyms: OFD15; OFDS XV; ORAL-FACIAL-DIGITAL SYNDROME, TYPE XV
Parent terms: is a orofaciodigital syndrome
